Organism: Homo sapiens
Source: Gene Ontology annotations
Aspect: cellular component
Evidence codes: IBA biological aspect of ancestor; IDA direct assay; IEA electronic annotation; NAS non-traceable author statement

Genes annotated directly (6):
- NEMF (nuclear export mediator factor): part of, IDA PMID:25578875; IDA PMID:33909987; NAS PMID:35452614; IBA
- UFD1 (ubiquitin recognition factor in ER associated degradation 1): part of, NAS PMID:35452614
- VCP (valosin containing protein): part of, NAS PMID:35452614
- NPLOC4 (NPL4 homolog, ubiquitin recognition factor): part of, NAS PMID:35452614
- TCF25 (TCF25 ribosome quality control complex subunit): part of, IDA PMID:30244831; NAS PMID:35452614; IBA
- LTN1 (listerin E3 ubiquitin protein ligase 1): part of, IDA PMID:25578875; NAS PMID:35452614; IEA; IBA

GO term: RQC complex
A multiprotein complex that forms a stable complex with large ribosomal subunits (60S in eukaryotes and 50S in prokaryotes) containing stalled polypeptides and triggers their degradation (ribosomal quality control). In budding yeast, this complex includes Cdc48p, Rkr1p, Tae2p, Rqc1p, Npl4p and Ufd1p proteins.
Identifier: GO:1990112
Synonyms: ribosome quality control complex; ribosome-bound quality control complex
Parent terms: is a protein-containing complex
